Set: PMC7471622-mmc6.xlsx-up Or Down Age Toddler adult-Unnamed 4
Species: Homo sapiens
Database: Enrichr library Rummagene signatures
Study: PMC7471622
Set type: gene sets mined from supplementary tables of open-access papers
Resource: https://rummagene.com/

Labelled up (56):
AKR1C4 SEMA3A STC1 MAFF NOTCH4 STAT6 CCND1 SOX4 FGF2 LOXL2 PPP3CA KITLG ZFAND5 RUNX1 IGFBP5 AGT HNF1B ASPN KDR ETS2 MSN HPS6 ITGA5 AKR1C1 PDLIM5
CAV2 GJC1 AKR1C3 PRDM1 MEGF8 COL4A2 ACVRL1 ENG AKR1C2 COL4A1 ANXA1 PTEN PODXL SFRP2 PECAM1 SPRY2 PLAU TIMP3 COL18A1 CCN1 EDN1 NCOR1 CCN2 IFT122 ADM
VPS52 VTN PGF EMP1 TPM1 GNAT2
